microRNA set: ARF6
Species: Homo sapiens
Database: miEAA, NPInter mature

microRNAs (56):
hsa-miR-548o-3p, hsa-miR-495-3p, hsa-miR-3161, hsa-miR-4282, hsa-miR-3148, hsa-miR-452-3p, hsa-miR-126-3p, hsa-miR-181a-3p, hsa-miR-891b, hsa-miR-524-3p, hsa-miR-543, hsa-miR-935, hsa-miR-612, hsa-miR-545-3p, hsa-miR-655-3p, hsa-miR-1205, hsa-miR-633, hsa-miR-518c-3p, hsa-miR-145-3p, hsa-miR-624-3p, hsa-miR-4289, hsa-miR-606, hsa-miR-501-3p, hsa-miR-505-3p, hsa-miR-651-5p,
hsa-miR-181b-5p, hsa-miR-607, hsa-miR-551b-3p, hsa-miR-335-3p, hsa-miR-4275, hsa-miR-412-3p, hsa-miR-664a-3p, hsa-miR-520d-3p, hsa-miR-1206, hsa-miR-3065-3p, hsa-miR-124-3p, hsa-miR-1285-3p, hsa-miR-9-3p, hsa-miR-3156-5p, hsa-miR-500b-5p, hsa-miR-1299, hsa-miR-181d-5p, hsa-miR-544a, hsa-miR-4261, hsa-miR-181c-3p, hsa-miR-513a-3p, hsa-miR-1226-3p, hsa-miR-548c-3p, hsa-miR-466, hsa-miR-1324,
hsa-miR-362-3p, hsa-miR-1258, hsa-miR-497-3p, hsa-miR-4262, hsa-miR-616-3p, hsa-miR-1229-3p
